GO term: chemokine activity
Species: Bos taurus
Database: Gene Ontology annotations
Description: The function of a family of small chemotactic cytokines; their name is derived from their ability to induce directed chemotaxis in nearby responsive cells. All chemokines possess a number of conserved cysteine residues involved in intramolecular disulfide bond formation. Some chemokines are considered pro-inflammatory and can be induced during an immune response to recruit cells of the immune system to a site of infection, while others are considered homeostatic and are involved in controlling the migration of cells during normal processes of tissue maintenance or development. Chemokines are found in all vertebrates, some viruses and some bacteria.
Identifier: GO:0008009
Parent terms: is a cytokine activity; is a chemokine receptor binding
Aspect: molecular function
Evidence codes: IBA biological aspect of ancestor; IDA direct assay; IEA electronic annotation; ISS sequence or structural similarity

Genes annotated directly (7):
- CCL3 (chemokine (C-C motif) ligand 3): enables, IEA; ISS; IBA
- CXCL10 (C-X-C motif chemokine ligand 10): enables, IEA; ISS; IBA
- CXCL11 (C-X-C motif chemokine ligand 11): enables, IEA; ISS
- CXCL17 (C-X-C motif chemokine ligand 17): enables, ISS; IEA
- CXCL5 (chemokine (C-X-C motif) ligand 5): enables, IDA PMID:8399143; IEA; IBA
- CXCL9 (C-X-C motif chemokine ligand 9): enables, IEA; ISS; IBA
- LOC112442293 (chemokine-like factor): enables, IBA; IEA

Genes annotated directly: enables, IEA; IBA (18):
- CCL11 (chemokine (C-C motif) ligand 11)
- CCL2 (chemokine (C-C motif) ligand 2)
- CCL21 (C-C motif chemokine ligand 21)
- CCL26 (C-C motif chemokine ligand 26)
- CCL27 (C-C motif chemokine ligand 27)
- CCL4 (C-C motif chemokine ligand 4)
- CCL5 (C-C motif chemokine ligand 5)
- CCL8 (chemokine (C-C motif) ligand 8)
- CXCL16 (C-X-C motif chemokine ligand 16)
- CXCL8 (C-X-C motif chemokine ligand 8)
- LOC100297044 (C-C motif chemokine 14)
- LOC504773 (regakine 1)
- LOC508666 (C-C motif chemokine 23)
- LOC616364 (C-C motif chemokine 3)
- P80343
- PF4 (platelet factor 4)
- PPBP (pro-platelet basic protein)
- XCL2 (chemokine (C motif) ligand 2)

Genes annotated directly: enables, IEA (21):
CXCL13, CCL16, CCL28, CXCL3, GPR15LG, CCL14, XCL1, A0AAA9S2L4, CXCL2, CCL25, CCL22, CCL24, A0AAF6YUG4, CX3CL1, CXCL14, CCL19, GRO1, CXCL12, CCL1, CCL17, CCL20
